Organism: Danio rerio
Source: Alliance of Genome Resources disease annotations
Evidence codes: IEA electronic annotation

Associated genes (14):
- ccr2 (C-C motif chemokine receptor 2): marker via orthology, IEA based on CCR5 (Hsa)
- ccl38.1 (chemokine (C-C motif) ligand 38, duplicate 1): implicated via orthology, IEA based on Ccl2 (Rno)
- csf1ra (colony stimulating factor 1 receptor, a): implicated via orthology, IEA based on Csf1r (Rno)
- ccl35.2 (chemokine (C-C motif) ligand 35, duplicate 2): marker via orthology, IEA based on CCL3 (Hsa), Ccl3 (Rno) | implicated via orthology, IEA based on Ccl2 (Rno)
- magi2b (membrane associated guanylate kinase, WW and PDZ domain containing 2b): marker via orthology, IEA based on Magi2 (Rno)
- mtor (mechanistic target of rapamycin kinase): implicated via orthology, IEA based on Mtor (Rno)
- mmp9 (matrix metallopeptidase 9): marker via orthology, IEA based on Mmp9 (Rno)
- csf1rb (colony stimulating factor 1 receptor, b): implicated via orthology, IEA based on Csf1r (Rno)
- il1b (interleukin 1, beta): implicated via orthology, IEA based on Il1b (Rno)
- ccl38.6 (chemokine (C-C motif) ligand 38, duplicate 6): implicated via orthology, IEA based on Ccl2 (Rno)
- mmp30 (matrix metallopeptidase 30): marker via orthology, IEA based on Mmp3 (Rno)
- ccl35.1 (chemokine (C-C motif) ligand 35, duplicate 1): marker via orthology, IEA based on CCL3 (Hsa), Ccl3 (Rno)
- ccr11.1 (chemokine (C-C motif) receptor 11.1): marker via orthology, IEA based on CCR5 (Hsa)
- il1fma (interleukin-1 family member A): implicated via orthology, IEA based on IL1RN (Hsa)

Disease: crescentic glomerulonephritis
A syndrome of the kidney that is characterized by a rapid loss of renal function involving severe injury to the kidneys' glomeruli, with many of the glomeruli containing characteristic glomerular crescents (crescent-shaped scars).
Identifier: DOID:13139
Synonyms: RPGN
Parent terms: is a acute proliferative glomerulonephritis; is a syndrome; is a rapidly progressive glomerulonephritis
